Organism: Saccharomyces cerevisiae
Source: YeastEnrichr library GO Biological Process 2018
Set type: genes annotated to a Gene Ontology biological process

Genes (12):
ARP4, BUB1, CHL4, CSE4, CTF13, HST4, MIF2, MTW1, SCM3, SGO1, SGT1, SKP1

Gene set: centromere complex assembly (GO:0034508)
